Phenotype: increased 27S rRNA precursor level
Species: Schizosaccharomyces pombe
Database: PomBase single-locus phenotype annotations
Description: A cell phenotype observed in the vegetative growth phase of the life cycle in which the amount of any 27S rRNA precursor measured in a cell is higher than normal.
Identifier: FYPO:0001136
Synonyms: increased 27S rRNA precursor level during vegetative growth; increased 27S rRNA precursor transcript level
Parent terms: is a increased rRNA precursor level

Genes whose perturbation gives this phenotype (5):
- crb3 (rixosome complex WD repeat subunit Crb3): crb3-3 (unknown, Not assayed or wild type, Northern assay) PMID:21385875
- ipi1 (rRNA processing protein Ipi1): ipi1-1 (unknown, Not assayed or wild type, Northern assay) PMID:21385875
- las1 (rixosome complex/ Las1 complex endonuclease Las1): las1-1 (unknown, Not assayed or wild type, Northern assay) PMID:21385875
- mdn1 (midasin): mdn1-ts26 (amino_acid_mutation, Not assayed or wild type, transcript expression level) PMID:27667686
- rix1 (ribosome biogenesis protein Rix1): rix1-2 (unknown, Not assayed or wild type, Northern assay) PMID:21385875
